CCNB2
Homo sapiens, miEAA, miRTarBase mature

microRNAs (5):
hsa-let-7a-5p, hsa-let-7b-5p, hsa-let-7c-5p, hsa-let-7f-5p, hsa-miR-23b-3p
